# decreased cellular sensitivity to ionizing radiation

Organism: Mus musculus (genes given as human orthologs)
Source: Harmonizome dataset MPO Gene-Phenotype Associations
Set type: phenotype
Association: gene-phenotype associations from phenotyping studies of knockout mice
Measurement: association by various assays depending on phenotype

decreased incidence of cell death following exposure to ionizing radiation (Mammalian Phenotype Ontology, MP_0004228)

Genes (26):
CHEK2, TP53, TP63, GPX1, PMAIP1, H1-2, PERP, RAD51D, BBC3, MAP2K6, TNFRSF10A, NIT1, MDM2, CYCS, DDB2, HELLS, HINT1, ATM, PTPN6, MRE11, NBN, NDRG1, CASP9, MDM4, CUL9,
PER2

Link: http://www.informatics.jax.org/searches/Phat.cgi?id=MP:0004228
